calcium channel activity (GO:0005262)
Drosophila melanogaster, FlyEnrichr library GO Molecular Function 2018

Set type: genes annotated to a Gene Ontology molecular function

Genes (31):
- brv1 (brivido-1)
- brv2 (brivido-2)
- brv3 (brivido-3)
- Ca-alpha1D (Ca[2+]-channel protein alpha[[1]] subunit D)
- Ca-alpha1T (Ca[2+]-channel protein alpha[[1]] subunit T)
- Ca-beta (Ca2+-channel-protein-beta-subunit)
- cac (cacophony)
- CG1090 (uncharacterized protein)
- CG12061 (uncharacterized protein)
- CG17167 (uncharacterized protein)
- fwe (flower)
- iav (inactive)
- MCU (Mitochondrial calcium uniporter)
- Mid1 (Mid1)
- Nckx30C (Nckx30C)
- nompC (no mechanoreceptor potential C)
- Orai (orai)
- pain (painless)
- Pkd2 (Polycystic kidney disease 2)
- pyx (pyrexia)
- stg1 (stargazin-like protein)
- Stim (Stromal interaction molecule)
- stj (straightjacket)
- stol (stolid)
- trp (transient receptor potential)
- TrpA1 (Transient receptor potential cation channel A1)
- Trpgamma (Transient receptor potential cation channel gamma)
- trpl (transient receptor potential-like)
- Trpml (Transient receptor potential cation channel, mucolipin)
- wtrw (water witch)
- zyd (zydeco)
